# mannan endo-1,4-beta-mannosidase activity

Organism: Arabidopsis thaliana
Source: Gene Ontology annotations
Aspect: molecular function
Evidence codes: IBA biological aspect of ancestor; IDA direct assay; IEA electronic annotation

Catalysis of the random hydrolysis of (1->4)-beta-D-mannosidic linkages in mannans, galactomannans, glucomannans, and galactoglucomannans.

Genes annotated directly (3):
- MAN7 (Glycosyl hydrolase superfamily protein): enables, IDA PMID:23461773; IEA; IBA
- AT3G10890 (Glycosyl hydrolase superfamily protein): enables, IDA PMID:25329733; IEA; IBA
- MAN2 (Glycosyl hydrolase superfamily protein): enables, IDA PMID:26706067; IEA; IBA

Genes annotated directly: enables, IEA; IBA (5):
AT3G30540 MAN5 AT3G10900 MAN6 MAN1

Identifier: GO:0016985
Parent terms: is a beta-mannosidase activity
